KIF5B (Homo sapiens): relations recorded in MSigDB transcription factor motif sets

KIF5B has its expression controlled by ESRRA; GABPA; GABPB2; LMO2; MYOD1; NRF1; OR5I1; PAX4; TCF3.